GO term: neuropeptide Y receptor binding
Species: Macaca mulatta
Database: Gene Ontology annotations
Description: Binding to a neuropeptide Y receptor.
Identifier: GO:0031841
Synonyms: NPY receptor binding
Parent terms: is a neuropeptide receptor binding
Aspect: molecular function
Evidence codes: IBA biological aspect of ancestor

Genes annotated directly (3):
- NPY (neuropeptide Y): enables, IBA
- PPY (pancreatic polypeptide): enables, IBA
- PYY (peptide YY): enables, IBA
